Set: cardiomegaly; cardiomyopathy, dilated;
Species: Homo sapiens
Database: Harmonizome dataset GAD Gene-Disease Associations
Description: disease cluster belonging to disease group cardiovascular (Genetic Association Database)
Set type: disease
Association: gene-disease associations curated from genetic association studies
Measurement: genetic association by data aggregation from genome-wide association and other genetic association studies

Genes (10):
- ACTC1 (actin alpha cardiac muscle 1)
- LAMP2 (lysosome associated membrane protein 2)
- MYBPC3 (myosin binding protein C3)
- MYH7 (myosin heavy chain 7)
- MYL2 (myosin light chain 2)
- MYL3 (myosin light chain 3)
- PRKAG2 (protein kinase AMP-activated non-catalytic subunit gamma 2)
- TNNI3 (troponin I3, cardiac type)
- TNNT2 (troponin T2, cardiac type)
- TPM1 (tropomyosin 1)
